# ACE INHIBITOR

Organism: Homo sapiens
Source: Harmonizome dataset DGIdb Drug Targets 2026
Set type: drug
Association: protein-drug associations by data aggregation and curation
Measurement: association by data aggregation

Genes (7):
- FASLG (Fas ligand)
- CAST (calpastatin)
- APOE (apolipoprotein E)
- CCN2 (cellular communication network factor 2)
- SLC2A4 (solute carrier family 2 member 4)
- MAPK8 (mitogen-activated protein kinase 8)
- CXCL8 (C-X-C motif chemokine ligand 8)

Link: https://dgidb.org/results?searchType=drug&searchTerms=ACE INHIBITOR
